Dermatographic Urticaria
Homo sapiens, Harmonizome dataset DisGeNET Gene-Disease Associations

Link: https://www.disgenet.org/browser/0/1/0/C0343065
Set type: disease
Association: gene-disease associations curated from genetic association studies
Measurement: genetic association by data aggregation from genome-wide association and other genetic association studies

Genes (12):
- SPIB (Spi-B transcription factor)
- TNPO3 (transportin 3)
- IL12A (interleukin 12A)
- TNFSF15 (TNF superfamily member 15)
- SERPING1 (serpin family G member 1)
- CD63 (CD63 molecule)
- IL12RB1 (interleukin 12 receptor subunit beta 1)
- PIGT (phosphatidylinositol glycan anchor biosynthesis class T)
- POU2AF1 (POU class 2 homeobox associating factor 1)
- BDNF (brain derived neurotrophic factor)
- IRF5 (interferon regulatory factor 5)
- MMEL1 (membrane metalloendopeptidase like 1)
